Organism: Homo sapiens
Source: miEAA, GO Annotations indirect mature

microRNAs (96):
hsa-miR-100-5p, hsa-miR-106b-5p, hsa-miR-124-3p, hsa-miR-1250-3p, hsa-miR-1252-5p, hsa-miR-1255b-2-3p, hsa-miR-127-3p, hsa-miR-128-3p, hsa-miR-1283, hsa-miR-1321, hsa-miR-135a-3p, hsa-miR-143-3p, hsa-miR-146a-5p, hsa-miR-147a, hsa-miR-155-5p, hsa-miR-17-5p, hsa-miR-181a-5p, hsa-miR-181b-5p, hsa-miR-181c-5p, hsa-miR-181d-5p, hsa-miR-185-5p, hsa-miR-186-3p, hsa-miR-186-5p, hsa-miR-192-5p, hsa-miR-193b-3p,
hsa-miR-194-3p, hsa-miR-20a-5p, hsa-miR-20b-3p, hsa-miR-20b-5p, hsa-miR-215-5p, hsa-miR-27a-3p, hsa-miR-30a-3p, hsa-miR-30d-3p, hsa-miR-30e-3p, hsa-miR-3134, hsa-miR-3162-5p, hsa-miR-323b-5p, hsa-miR-335-5p, hsa-miR-34a-5p, hsa-miR-3614-5p, hsa-miR-3622a-5p, hsa-miR-3911, hsa-miR-3928-3p, hsa-miR-410-5p, hsa-miR-4269, hsa-miR-4275, hsa-miR-4276, hsa-miR-4306, hsa-miR-4325, hsa-miR-4434,
hsa-miR-4516, hsa-miR-4519, hsa-miR-4531, hsa-miR-4534, hsa-miR-4644, hsa-miR-4662a-3p, hsa-miR-4690-5p, hsa-miR-4703-3p, hsa-miR-4708-5p, hsa-miR-4710, hsa-miR-4739, hsa-miR-4756-5p, hsa-miR-4770, hsa-miR-4793-3p, hsa-miR-494-5p, hsa-miR-497-5p, hsa-miR-5000-5p, hsa-miR-5190, hsa-miR-5192, hsa-miR-519d-3p, hsa-miR-561-5p, hsa-miR-5703, hsa-miR-574-5p, hsa-miR-582-3p, hsa-miR-590-3p,
hsa-miR-6088, hsa-miR-644a, hsa-miR-6715b-5p, hsa-miR-6716-5p, hsa-miR-6760-5p, hsa-miR-6768-5p, hsa-miR-6770-5p, hsa-miR-6816-3p, hsa-miR-6830-5p, hsa-miR-6867-5p, hsa-miR-711, hsa-miR-7855-5p, hsa-miR-802, hsa-miR-8060, hsa-miR-8070, hsa-miR-8075, hsa-miR-8082, hsa-miR-8485, hsa-miR-890, hsa-miR-92a-3p, hsa-miR-93-5p

microRNA set: neurotransmitter biosynthetic process (GO:0042136)
